mRNA cleavage factor complex (GO:0005849)
Mus musculus, miEAA, GO Annotations indirect mature

microRNAs (2):
mmu-miR-17-5p, mmu-miR-425-5p
